# dna repair complex

Organism: Homo sapiens
Source: Harmonizome dataset COMPARTMENTS Text-mining Protein Localization Evidence Scores
Set type: cellular component
Association: protein-cellular component associations from automated text-mining of biomedical literature
Measurement: association by text-mining

A protein complex involved in DNA repair processes including direct reversal, base excision repair, nucleotide excision repair, photoreactivation, bypass, double-strand break repair pathway, and mismatch repair pathway. (Gene Ontology, GO_1990391)

Genes (357):
MSH2, XPC, MSH3, MLH1, ERCC1, PMS2, MSH6, EXO1, ERCC4, PRPH, RAD23B, PMS1, FEN1, XPA, RAD52, ERCC5, PCNA, MLH3, RAD51, SLX4, OGG1, RAD50, CHEK1, DCLRE1A, CETN2,
MUS81, UNG, TLE6, TERF2, XRCC3, AICDA, POLH, TDP1, FANCD2, XRCC2, MRE11, ATM, ERCC2, SHOC1, BRCA1, GH2, HUS1, MUTYH, NUDT1, BRIP1, SLX4IP, NRAS, PRKDC, NEFM, RFC3,
WRN, RFC5, RFC4, FAN1, RFC1, XRCC4, S100B, DDB1, XRCC6, LIG4, RAD9A, RFC2, DTX2, ATR, CCDC26, H2AX, SWSAP1, HMGB1, EME2, ALKBH3, TP53, REV3L, DNMT3B, TERF2IP, UBE2N,
TOP1, PHLDB1, BRCA2, PLRG1, NOTO, POLL, TDG, LIG1, TOPBP1, ALKBH1, APRT, UBE2V2, KNTC1, SMC6, RPA4, DCLRE1C, NHEJ1, KRAS, XRCC5, EME1, ASCC3, FAAP24, GH1, GCLM, GEN1,
LIG3, KLF1, POLM, CLSPN, XRCC1, RUNX3, POLA1, SETMAR, NBN, BCAS2, SMARCA2, HRAS, TOP3A, RMI1, HPRT1, RNASEH1, ZKSCAN7, CCNH, GATA2, FANCF, PARP1, RAG1, DHFR, MDC1, APLF,
RAD51C, CDC5L, SMC5, FANCI, CDKN2B, RAG2, REV1, FANCM, PPP6R3, PNKP, DUT, PRPF19, RNF168, RAD54L, ATP23, MEA1, NBAS, RAD17, RAD18, PPP6R2, STN1, PSORS1C2, TRIM7, SCAND3, CIRBP-AS1,
ATXN7L1, HEATR4, RAD54B, DEPDC4, ZBED8, USP42, PLSCR2, CYRIA, TAF12, FBXO24, PPP6R1, MDM2, TP53BP1, CDK7, RAD51AP1, ENPP5, RING1, RPA2, UIMC1, TDP2, RNF8, PARP3, UBA2, MSL1, PARP2,
XRRA1, SMARCA4, FBXL12, GCLC, HMOX1, FBXO28, BLM, PSORS1C1, GNG10, BANP, SMUG1, POLD2, SBNO2, EGFR, SETD3, PLP1, BMP8A, UBE2K, MACROH2A1, DCAF11, H4C5, H4C14, H4C1, H4C11, H4C8,
H4C9, H4C4, H4C3, H4C15, H4C12, H4C2, H4C16, H4C13, H4C6, ATP11A, SMG1, POLQ, BCR, PARP4, RNF169, RAB9B, RNF144A, H2AC14, H2AJ, H2AC17, H2AC7, H2AC12, H2AC11, MACROH2A2, H2AC4,
H2AC8, H2AZ2, DTYMK, H2AB1, H2AB2, POT1, CELA3A, ZNF461, TOP2B, C6orf15, DNASE2, BARD1, EEF2, TCF19, TEP1, DNTT, IL3, RAD51B, FANCA, TRIM4, CCNA2, RBBP8, MSH4, CP, H2BC9,
H2BC18, H2BC26, H2BC5, H2BC7, H2BC4, H2BC1, PHGDH, SMARCA5, AUTS2, PRKN, NPAP1, APTX, TSN, RAB11FIP5, CCHCR1, FER, HOXD13, CHEK2, APEX1, FLT3, GMCL1, ERCC6, TENT4A, SOX2, MEIG1,
NEIL1, SUB1, MPG, VCX2, VCX3B, VCX, ATP5F1D, PRKRA, MSH5, SMARCC1, TERF1, BCKDHB, H3-7, NUFIP1, H3-3B, H3-3A, TFIP11, VCX3A, NIT2, SLC35C1, FANCC, FBXL19, CCNA1, TRIM3, MIDN,
HDAC9, H2AC20, H2AC19, H2AC18, CDKN2A, KMT5A, ASXL1, MVP, PSMC3IP, SMARCC2, KDM4D, PRKAA2, PTCH1, MIR100, NONO, RRM1, CDK2, PRKY, PRKX, CCNO, CRPPA, FXN, AVEN, ZNF350, EYA4,
WDR48, IARS1, PPP1R12C, GRHL1, NEIL2, PSMD14, ERCC3, TSC1, KAT5, TENM4, RNF40, SPO11, ECH1, UVRAG, IGF1R, FOS, NOTCH2NLA, TREX2, NOTCH2, RECQL4, PPP4R2, GADD45A, TRIM28, PPP4C, RNF4,
TRIP13, CFH, PMP22, PIF1, BCCIP, FIP1L1, CDA
